# drug transporter activity

Organism: Homo sapiens
Source: Harmonizome dataset GO Molecular Function Annotations 2015
Set type: molecular function

Enables the directed movement of a drug into, out of or within a cell, or between cells. A drug is any naturally occurring or synthetic substance, other than a nutrient, that, when administered or applied to an organism, affects the structure or functioning of the organism; in particular, any such substance used in the diagnosis, prevention, or treatment of disease. (Gene Ontology, GO_0090484)

Genes (20):
- SLC75A1 (solute carrier family 75 member 1)
- TSPAN1 (tetraspanin 1)
- EBP (EBP cholestenol delta-isomerase)
- ABCB4 (ATP binding cassette subfamily B member 4)
- SLC47A1 (solute carrier family 47 member 1)
- ABCG2 (ATP binding cassette subfamily G member 2 (JR blood group))
- SLC22A5 (solute carrier family 22 member 5)
- SLC47A2 (solute carrier family 47 member 2)
- SLC19A1 (solute carrier family 19 member 1)
- SLC18A1 (solute carrier family 18 member A1)
- SLC17A3 (solute carrier family 17 member 3)
- SLC15A2 (solute carrier family 15 member 2)
- SLC38A3 (solute carrier family 38 member 3)
- SLC67A1 (solute carrier family 67 member 1)
- SLC19A3 (solute carrier family 19 member 3)
- SLC38A7 (solute carrier family 38 member 7)
- SLC15A4 (solute carrier family 15 member 4)
- SLC19A2 (solute carrier family 19 member 2)
- SLC46A1 (solute carrier family 46 member 1)
- ABCB1 (ATP binding cassette subfamily B member 1)

Link: http://amigo.geneontology.org/amigo/term/GO:0090484
